Organism: Homo sapiens
Source: DisGeNET, all sources
Class: Disease or Syndrome

Score below 0.1, mostly text-mined (6):
IGHG3, PLA2G1B, YWHAZ, TNFSF13, ANP32B, PLB1

Disease: Membranous Lupus Nephritis
UMLS: C4054543
